Phosphonate and phosphinate metabolism
Homo sapiens, miEAA, KEGG mature

microRNAs (127):
hsa-let-7b-5p, hsa-miR-100-3p, hsa-miR-1226-3p, hsa-miR-124-3p, hsa-miR-1253, hsa-miR-1260a, hsa-miR-1260b, hsa-miR-129-5p, hsa-miR-1292-3p, hsa-miR-1302, hsa-miR-1321, hsa-miR-1324, hsa-miR-150-5p, hsa-miR-15a-5p, hsa-miR-15b-5p, hsa-miR-16-5p, hsa-miR-183-5p, hsa-miR-186-3p, hsa-miR-186-5p, hsa-miR-188-3p, hsa-miR-1911-3p, hsa-miR-192-5p, hsa-miR-193b-5p, hsa-miR-195-5p, hsa-miR-197-3p,
hsa-miR-2116-3p, hsa-miR-215-5p, hsa-miR-23b-3p, hsa-miR-26a-5p, hsa-miR-3065-5p, hsa-miR-30a-5p, hsa-miR-3117-5p, hsa-miR-3130-3p, hsa-miR-3133, hsa-miR-3155a, hsa-miR-3155b, hsa-miR-3156-3p, hsa-miR-3170, hsa-miR-3200-5p, hsa-miR-335-5p, hsa-miR-3646, hsa-miR-3660, hsa-miR-374a-5p, hsa-miR-375-3p, hsa-miR-382-3p, hsa-miR-3960, hsa-miR-4264, hsa-miR-4267, hsa-miR-4269, hsa-miR-4271,
hsa-miR-4285, hsa-miR-4298, hsa-miR-4438, hsa-miR-4526, hsa-miR-4533, hsa-miR-4632-3p, hsa-miR-4645-5p, hsa-miR-4673, hsa-miR-4707-3p, hsa-miR-4709-3p, hsa-miR-4713-5p, hsa-miR-4715-3p, hsa-miR-4725-3p, hsa-miR-4726-3p, hsa-miR-4735-5p, hsa-miR-4739, hsa-miR-4742-5p, hsa-miR-4747-5p, hsa-miR-4756-5p, hsa-miR-4775, hsa-miR-4786-5p, hsa-miR-4797-3p, hsa-miR-484, hsa-miR-496, hsa-miR-5004-5p,
hsa-miR-5089-5p, hsa-miR-5093, hsa-miR-5187-3p, hsa-miR-5196-5p, hsa-miR-520g-3p, hsa-miR-520h, hsa-miR-532-3p, hsa-miR-545-5p, hsa-miR-5581-3p, hsa-miR-5582-5p, hsa-miR-5587-5p, hsa-miR-5589-3p, hsa-miR-5681a, hsa-miR-579-3p, hsa-miR-580-3p, hsa-miR-582-3p, hsa-miR-590-3p, hsa-miR-619-5p, hsa-miR-622, hsa-miR-6504-3p, hsa-miR-6506-5p, hsa-miR-6512-3p, hsa-miR-664b-3p, hsa-miR-670-3p, hsa-miR-6715b-5p,
hsa-miR-6719-3p, hsa-miR-6720-5p, hsa-miR-6730-3p, hsa-miR-6736-3p, hsa-miR-6741-3p, hsa-miR-6758-5p, hsa-miR-6770-5p, hsa-miR-6778-5p, hsa-miR-6780b-5p, hsa-miR-6783-5p, hsa-miR-6789-3p, hsa-miR-6801-5p, hsa-miR-6832-5p, hsa-miR-6849-3p, hsa-miR-6855-5p, hsa-miR-6856-5p, hsa-miR-6872-3p, hsa-miR-6890-5p, hsa-miR-7-1-3p, hsa-miR-7-2-3p, hsa-miR-7106-5p, hsa-miR-7108-3p, hsa-miR-7151-3p, hsa-miR-7154-3p, hsa-miR-8072,
hsa-miR-8080, hsa-miR-875-3p
